Organism: Caenorhabditis elegans
Source: WormEnrichr library GO Biological Process AutoRIF
Set type: genes linked to the term through PubMed papers that mention both

Genes (33):
spp-1, mpk-1, cnc-2, ced-3, lig-4, daf-16, tir-1, hsp-16.2, cey-3, ced-9, dyn-1, vps-34, phg-1, csp-3, nlp-29, lys-7, fsn-1, sir-2.1, crn-6, rab-5, cgh-1, egl-5, lst-4, gld-1, crn-7,
gck-1, fem-3, rpm-1, ced-4, egl-1, rsf-1, abf-2, let-60

Gene list: negative regulation of apoptotic process (GO:0043066)
